Organism: Drosophila melanogaster
Source: FlyEnrichr library GO Biological Process GeneRIF Predicted zscore
Set type: genes predicted for the term from their co-expression with genes already linked to it

Genes (49):
- Acsl (Acyl-CoA synthetase long-chain)
- Afti (Aftiphilin)
- Als2 (Amyotrophic lateral sclerosis 2)
- anchor (anchor)
- ATP8B (ATPase 8B)
- bchs (blue cheese)
- beta-Spec (beta Spectrin)
- Bruce (BIR repeat containing ubiquitin-conjugating enzyme)
- bun (bunched)
- CenG1A (Centaurin gamma 1A)
- CG3632 (uncharacterized protein)
- chico (chico)
- Dhc64C (Dynein heavy chain 64C)
- dia (diaphanous)
- dlg1 (discs large 1)
- drpr (draper)
- Dys (Dystrophin)
- fwd (four wheel drive)
- gzl (godzilla E3 ubiquitin protein ligase)
- Hcs (Holocarboxylase synthetase)
- Itpr (Inositol 1,4,5,-trisphosphate receptor)
- jar (jaguar)
- jvl (javelin-like)
- klar (klarsicht)
- kug (kugelei)
- Lpin (Lipin)
- Lrrk (Leucine-rich repeat kinase)
- mbc (myoblast city)
- Mctp (Multiple C2 domain and transmembrane region protein)
- Nf1 (Neurofibromin 1)
- pain (painless)
- par-1 (par-1)
- Pcf11 (Pcf11 cleavage and polyadenylation factor subunit)
- Pkn (Protein kinase N)
- PlexA (Plexin A)
- PlexB (Plexin B)
- rhea (rhea)
- Sap-r (Saposin-related)
- scb (scab)
- scrib (scribble)
- shot (short stop)
- Slik (Sterile20-like kinase)
- Tango1 (Transport and Golgi organization 1)
- Tnks (tankyrase)
- tud (tudor)
- WASp (WASp)
- Wdr62 (WD repeat domain 62)
- wit (wishful thinking)
- wnd (wallenda)

Set: phosphatidic acid biosynthetic process (GO:0006654)
